Organism: Homo sapiens
Source: Enrichr library Rummagene transcription factors
Set type: gene sets mined from supplementary tables of open-access papers
Resource: https://rummagene.com/

Genes (13):
- SIM2 (SIM bHLH transcription factor 2)
- FGF2 (fibroblast growth factor 2)
- EFNA2 (ephrin A2)
- PDCD4 (programmed cell death 4)
- RUNX2 (RUNX family transcription factor 2)
- RCOR1 (REST corepressor 1)
- TGFB2 (transforming growth factor beta 2)
- RNF20 (ring finger protein 20)
- FOXM1 (forkhead box M1)
- GLI1 (GLI family zinc finger 1)
- S100A4 (S100 calcium binding protein A4)
- HIC1 (HIC ZBTB transcriptional repressor 1)
- HDAC6 (histone deacetylase 6)

Gene list: PMC10236829-12885 2023 10961 MOESM4 ESM.pdf-12-ESR2 ESR2
Study: PMC10236829
